microRNA: mmu-miR-12184-5p
Species: Mus musculus
Database: DIANA-TarBase v9

Targets supported by HITS-CLIP (1):
Dpp8
